GO term: palmitoyl hydrolase activity
Species: Canis lupus familiaris
Database: Gene Ontology annotations
Description: Catalysis of a hydrolase reaction that removes a palmitoyl moiety from some substrate.
Identifier: GO:0098599
Parent terms: is a hydrolase activity
Child terms with annotated genes: palmitoyl-(protein) hydrolase activity (13)
Aspect: molecular function
Evidence codes: IEA electronic annotation

Genes annotated directly (2):
- PPT2 (palmitoyl-protein thioesterase 2): enables, IEA
- PPT1 (palmitoyl-protein thioesterase 1): enables, IEA

Further genes annotated to more specific terms (12):
- ABHD10 (abhydrolase domain containing 10, depalmitoylase)
- ABHD12 (abhydrolase domain containing 12, lysophospholipase)
- ABHD13 (abhydrolase domain containing 13)
- ABHD17A (abhydrolase domain containing 17A, depalmitoylase)
- ABHD17B (abhydrolase domain containing 17B, depalmitoylase)
- ABHD17C (abhydrolase domain containing 17C, depalmitoylase)
- CLN5 (CLN5 intracellular trafficking protein)
- CPT1C (carnitine palmitoyltransferase 1C)
- DESI1 (desumoylating isopeptidase 1)
- DESI2 (desumoylating isopeptidase 2)
- LYPLA2 (lysophospholipase 2)
- LYPLAL1 (lysophospholipase like 1)
